positive regulation of macroautophagy
Gallus gallus, Gene Ontology annotations

Any process, such as recognition of nutrient depletion, that activates or increases the rate of macroautophagy to bring cytosolic macromolecules to the vacuole/lysosome for degradation.

Identifier: GO:0016239
Synonyms: positive regulation of starvation-induced autophagy; up regulation of macroautophagy; up-regulation of macroautophagy; upregulation of macroautophagy
Parent terms: is a positive regulation of autophagy; is a regulation of macroautophagy
Regulates: positively regulates macroautophagy
Child terms with annotated genes: positive regulation of reticulophagy (3); positive regulation of autophagosome maturation (5); positive regulation of mitophagy (9); positive regulation of xenophagy (2); positive regulation of lipophagy (2); positive regulation of aggrephagy (4); positive regulation of autophagosome assembly (11)
Aspect: biological process
Evidence codes: IBA biological aspect of ancestor; IEA electronic annotation; ISS sequence or structural similarity

Genes annotated directly (3):
- TSC2 (tuberous sclerosis 2): involved in, IBA; IEA
- SESN2 (sestrin 2): involved in, IBA; IEA
- TMEM173 (transmembrane protein 173): involved in, IBA; IEA; ISS

Genes annotated directly: involved in, IBA (4):
SESN3, SESN1, SESN4, WDR24

Genes annotated directly: involved in, IEA (10):
- LARP1 (La ribonucleoprotein domain family member 1)
- TBK1 (TANK binding kinase 1)
- RUFY4 (RUN and FYVE domain containing 4)
- WAC (WW domain containing adaptor with coiled-coil)
- SUPT5H (SPT5 homolog, DSIF elongation factor subunit)
- SIRT1 (sirtuin 1)
- PINK1 (PTEN induced putative kinase 1)
- GNAI3 (G protein subunit alpha i3)
- C9orf72 (C9orf72-SMCR8 complex subunit homolog)
- PAFAH1B2 (platelet activating factor acetylhydrolase 1b catalytic subunit 2)

Further genes annotated to more specific terms (30):
A0A8V0YDX3, AMBRA1, ATM, BAG3, CDK5RAP3, CERS1, CSNK2A1, DDRGK1, EIF2AK1, ELAPOR1, FBXO7, FYCO1, HSPB8, HTT, LRSAM1, MUL1, OPTN, PARK2, PIP4K2A, PIP4K2C, RAB3GAP2, SMCR8, SNX18, SNX4, SNX7,
TOM1, TRIM32, UFL1, USP33, VPS13D
